Organism: Homo sapiens
Source: ChEA3 tissue library, pancreas
Content: genes co-expressed with the factor in samples of this tissue

Co-expressed genes (300):
RP11-109L13.1 FLNC MRGPRF AOC3 CHRM2 LMOD1 JPH2 FLNA SMYD1 SMOC2 CHRDL2 SMTN PLIN4 CNN1 TACR2 MYH11 ADAMTS8 ACTG2 HSPB6 SYNM CNTNAP1 CASQ2 HSPB7 NTN1 SORBS1
ASB2 KANK2 DAAM2 RGMA RUSC2 DES POPDC2 SYNPO2 NCS1 PRIMA1 ZBTB47 PPP1R12B MYOCD SGCA IRAG1 ATP1A2 ABL1 LIMS2 TGFB1I1 CPXM2 ALDH1B1 SYDE1 ITPKB PLN ADGRA2
RIPOR1 TFE3 BOC CSRP1 PIP5K1C EMILIN1 ITGA7 ZYX MAB21L2 HMCN2 CSPG4 MYLK ANKS1A IGHV1OR16-1 MCAM TSPAN11 SKI PODN MYL9 ARHGEF17 KRABD3 SACK1D CAVIN1 PGM5 CASKIN2
DVL3 WIZ MSRB3 SSC5D ELN MAP7D1 B4GALT2 FBLN2 FBXO32 SVIL MAML1 LRP3 NFIX CTIF SH3GL1 SPARCL1 ELL SCARF2 MARVELD1 ACTN1 TNS1 SELENON TSPAN18 SLC25A23 CCDC102A
PACS1 MYO1C UPF1 ZCCHC24 MLLT1 GPR17 MICALL1 BAP1 CIZ1 LDB3 PPRC1 TAGLN PRELP TEAD3 ZNF574 GMEB2 SPINDOC PTBP1 NACC2 OSBPL5 ILK GSK3A NLRX1 GALR2 KCTD17
SH3BP5L KHSRP ZNF319 DNAJB5 TPM2 ZNF142 LDB1 ASPN POM121 SH3RF3 RELA ZNF282 KCNQ4 ATG9A RAB3IL1 SLC2A4 MAPK7 MEN1 ZNF777 IGHV4-59 WDR81 EDC4 RAB35 SLC12A4 CHERP
TBKBP1 NKX3-2 BRPF1 PALM ROR2 BOK EHD2 TACC2 OLFML2B TAB1 SAMD4A TUBB6 EHD1 CNPPD1 PXDC1 SETD1A DCHS1 NATD1 RAVER1 MRTFA E2F4 TENT5B PDZRN4 ADAM33 AC093787.1
VAC14 STRN4 MYADM CHRNA3 MAP4 FBXL22 LAMB2 TESK1 CIC LATS2 BAG6 CARM1 KLHL21 ZNF219 PCP4L1 HCFC1 USP19 NELFB MED22 PHYHIP TNXB DDX54 PEA15 MEF2D FHL3
SMPD4 RNF123 RNF216 MN1 SIX5 ZDHHC18 AKT1 PPP1R12C FBLN5 GLIS2 SETD1B SF1 HTR2B VWF ZNF768 SFRP4 SEMA3G C4A EVI5L ACTA2 COL8A2 SCYL1 KLF16 PTPN23 SP2
DMPK NCDN ARHGEF25 KCTD15 CAPNS1 TNN ZBTB45 XPO6 ERF EPYC PKD1 SHC1 KIAA0930 RAB11FIP3 TSC22D2 FBXL14 MTCL2 NEURL1B PPM1F HK1 FOSL2 PACSIN3 SMARCD1 DAZAP1 SGSH
LRRC3 CACNA1H POLG RPTOR CHMP1A ZER1 PYGM NDST1 CTDP1 DAPK3 C1R RSPO1 DHX37 SGTA VARS1 MAP3K14 CRAT FOXK2 FRS3 FBRS ABTB2 PLEKHF1 SHB GPR137 ZNF408
LPP ORAI1 ATN1 MED26 FOXF1 FGD1 CNOT3 PPP2R5D AP2A1 RASD2 TAF6 ADGRL1 CILP2 AMOTL2 CCDC85C FLII TBC1D10B TJAP1 ENTREP3 EP400 TP53I11 ZNF598 FLOT2 PPP1R9B LEMD2

Transcription factor: SRF (serum response factor)
